Organism: Homo sapiens
Source: MSigDB 2026.2.Hs, WikiPathways

Members (22):
ADM, DBI, TREM1, CCL11, NEFL, CCL2, OLR1, CCL23, IL6, CX3CL1, IL1B, CHI3L1, TREM2, TNF, BDNF, TSPO, GRN, TAC1, S100B, GFAP, CRP, CCL5

Set: WP_BLOOD_BASED_NEUROINFLAMMATION_MARKERS
Blood based neuroinflammation markers
Exact source: WP5548
